Organism: Caenorhabditis elegans
Source: WormEnrichr library Coexpression Predicted GO Biological Process 2018
Set type: genes predicted for the term from their co-expression with genes already linked to it

Genes (195):
syd-1, dep-1, madd-2, feh-1, mig-6, ptp-3, F10E7.9, vab-3, cdk-14, lin-14, unc-13, zag-1, lin-59, fut-8, toca-1, plx-2, olrn-1, unc-44, dlg-1, egl-44, ceh-18, deb-1, egl-10, crb-1, cpna-5,
sem-4, unc-18, exc-7, dyn-1, apa-2, rrc-1, unc-79, gcy-22, tax-6, ldb-1, camt-1, ace-2, jnk-1, gap-1, unc-82, unc-64, unc-103, vhp-1, egl-19, nsy-1, B0198.3, kcc-2, mig-10, saeg-1, nhr-3,
kin-2, kpc-1, myrf-2, hlb-1, mig-15, unc-80, unc-53, sup-12, eps-8, unc-36, ddr-1, ten-1, rig-6, gpa-7, ptl-1, C24A8.6, soc-2, rei-2, ikb-1, aat-3, aex-3, unc-104, aat-5, alg-1, dyc-1,
clec-78, let-756, qui-1, hif-1, hda-4, tag-343, lin-17, acy-3, unc-7, apl-1, magi-1, zfh-2, jmjd-3.1, jac-1, F43B10.1, ajm-1, spc-1, lad-2, unc-43, F21D12.3, ttx-1, cst-2, abts-3, clip-1, uig-1,
egl-8, unc-49, unc-41, set-30, ccb-1, fmi-1, gpcp-1, egl-2, lrch-1, dys-1, asd-2, frm-2, plc-1, ZC190.4, unc-70, unc-16, slo-1, unc-68, nhl-1, exc-5, par-1, bug-1, shn-1, unc-83, daf-3,
col-99, kin-29, tpa-1, sup-37, F54D1.6, nlg-1, kin-20, rbc-1, zoo-1, gid-2, tom-1, let-805, unc-10, unc-9, mrp-1, lin-2, nep-2, hlh-30, grh-1, acy-1, unc-112, egl-15, pat-2, daf-5, dre-1,
lrp-2, kin-36, lgc-39, dgk-1, unc-2, tub-2, pat-12, frm-3, unc-33, bicd-1, sma-9, pry-1, kin-1, zfp-1, unc-73, syg-1, mlk-1, jph-1, syg-2, bar-1, pde-4, syd-2, che-3, emb-9, klc-2,
rpm-1, vab-10, blmp-1, dlk-1, gbb-1, atgp-1, ncr-1, unc-14, cdh-3, twk-8, tln-1, tmc-1, gpb-1, lrk-1, unc-51, cfi-1, egl-30, vab-19, tsp-14, sad-1

Set: positive regulation of cell growth (GO:0030307)
